Solute carrier family 23 member 1 (SLC23A1)
Therapeutic Target Database, successful target

Gene: SLC23A1
Synonyms: hSVCT1; Yolk sac permease-like molecule 3; YSPL3; Sodium-dependent vitamin C transporter 1; SVCT1; Na(+)/L-ascorbic acid transporter 1
Function: Sodium/ascorbate cotransporter. Mediates electrogenic uptake of vitamin C, with a stoichiometry of 2 Na(+) for each ascorbate.

Drugs by highest clinical status
Approved: Vitamin C (modulator)
Investigative: phloretin (inhibitor)
